prenylcysteine oxidase activity
Macaca mulatta, Gene Ontology annotations

Catalysis of the reaction: S-prenyl-L-cysteine + O2 + H2O = a prenal + L-cysteine + H2O2.

Identifier: GO:0001735
Parent terms: is a oxidoreductase activity, acting on a sulfur group of donors, oxygen as acceptor
Aspect: molecular function
Evidence codes: IBA biological aspect of ancestor; IEA electronic annotation

Genes annotated directly (2):
- PCYOX1 (prenylcysteine oxidase 1): enables, IEA; IBA
- PCYOX1L (prenylcysteine oxidase 1 like): enables, IEA; IBA
